# Chronic Q Fever

Organism: Homo sapiens
Source: Harmonizome dataset DisGeNET Gene-Disease Associations
Set type: disease
Association: gene-disease associations curated from genetic association studies
Measurement: genetic association by data aggregation from genome-wide association and other genetic association studies

Genes (22):
MMP9, P2RX7, TNF, TLR10, CXCL9, DHCR24, IL10, NOD2, LSS, CCL2, HMGCR, MMP7, TLR2, MAP1LC3A, FLOT1, RAB7A, TLR1, IFNG, SMUG1, LDLR, MYD88, ATG5

Link: https://www.disgenet.org/browser/0/1/0/C1443892
